# UCACUGA

Organism: Homo sapiens
Source: miEAA, miRBase Seed family mature

microRNAs (3):
hsa-miR-4420 hsa-miR-181b-2-3p hsa-miR-181b-3p
